Organism: Aspergillus nidulans FGSC A4
Source: Gene Ontology annotations
Aspect: cellular component
Evidence codes: IBA biological aspect of ancestor

Genes annotated directly (1):
- ANIA_05871 (25S rRNA (adenine645-N1)-methyltransferase): part of, IBA

GO term: eNoSc complex
A chromatin silencing complex that recruits histone-modifying enzymes and upregulates silencing of rDNA in response to glucose starvation.
Identifier: GO:0061773
Synonyms: energy dependent nucleolar silencing complex
Parent terms: is a chromatin silencing complex; part of nucleolus
